Organism: Homo sapiens
Source: Harmonizome dataset Pathway Commons Protein-Protein Interactions
Set type: interacting protein
Association: protein-protein associations from low-throughput or high-throughput protein-protein interaction data
Measurement: association by data aggregation

Genes (78):
- ACSL3 (acyl-CoA synthetase long chain family member 3)
- ANK3 (ankyrin 3)
- ANXA2 (annexin A2)
- ATAD3A (ATPase family AAA domain containing 3A)
- ATP1A1 (ATPase Na+/K+ transporting subunit alpha 1)
- ATP2A2 (ATPase sarcoplasmic/endoplasmic reticulum Ca2+ transporting 2)
- ATP2A3 (ATPase sarcoplasmic/endoplasmic reticulum Ca2+ transporting 3)
- ATP5F1C (ATP synthase F1 subunit gamma)
- CANX (calnexin)
- CDC37 (cell division cycle 37, HSP90 cochaperone)
- CELSR3 (cadherin EGF LAG seven-pass G-type receptor 3)
- COXFA4 (cytochrome c oxidase associated subunit FA4)
- DHCR7 (7-dehydrocholesterol reductase)
- DISC1 (DISC1 scaffold protein)
- DNAJA1 (DnaJ heat shock protein family (Hsp40) member A1)
- DNAJA2 (DnaJ heat shock protein family (Hsp40) member A2)
- DNAJB2 (DnaJ heat shock protein family (Hsp40) member B2)
- DNAJB6 (DnaJ heat shock protein family (Hsp40) member B6)
- DNAJB8 (DnaJ heat shock protein family (Hsp40) member B8)
- DNAJC10 (DnaJ heat shock protein family (Hsp40) member C10)
- EGFR (epidermal growth factor receptor)
- ERBB2 (erb-b2 receptor tyrosine kinase 2)
- ERRFI1 (ERBB receptor feedback inhibitor 1)
- GADD45A (growth arrest and DNA damage inducible alpha)
- GNB1 (G protein subunit beta 1)
- GNB2 (G protein subunit beta 2)
- GNB3 (G protein subunit beta 3)
- GNB4 (G protein subunit beta 4)
- GRB2 (growth factor receptor bound protein 2)
- GSK3B (glycogen synthase kinase 3 beta)
- HACD3 (3-hydroxyacyl-CoA dehydratase 3)
- HNRNPH2 (heterogeneous nuclear ribonucleoprotein H2)
- HRAS (HRas proto-oncogene, GTPase)
- HSP90AA1 (heat shock protein 90 alpha family class A member 1)
- HSP90AB1 (heat shock protein 90 alpha family class B member 1)
- HSPA5 (heat shock protein family A (Hsp70) member 5)
- KDELR2 (KDEL endoplasmic reticulum protein retention receptor 2)
- KRAS (KRas proto-oncogene, GTPase)
- LRPPRC (leucine rich pentatricopeptide repeat containing)
- MGST1 (microsomal glutathione S-transferase 1)
- NEDD8 (NEDD8 ubiquitin like modifier)
- NEK2 (NIMA related kinase 2)
- NRAS (NRAS proto-oncogene, GTPase)
- PFDN1 (prefoldin subunit 1)
- PHB1 (prohibitin 1)
- PHB2 (prohibitin 2)
- PKDREJ (polycystin family receptor for egg jelly)
- PKP2 (plakophilin 2)
- PPP2CA (protein phosphatase 2 catalytic subunit alpha)
- PPP2CB (protein phosphatase 2 catalytic subunit beta)
- PPP2R1A (protein phosphatase 2 scaffold subunit Aalpha)
- PTPRN (protein tyrosine phosphatase receptor type N)
- PTPRN2 (protein tyrosine phosphatase receptor type N2)
- RPS2 (ribosomal protein S2)
- RPS6KA6 (ribosomal protein S6 kinase A6)
- S100A14 (S100 calcium binding protein A14)
- S100A16 (S100 calcium binding protein A16)
- SEC61A1 (SEC61 translocon subunit alpha 1)
- SGPL1 (sphingosine-1-phosphate lyase 1)
- SLC25A1 (solute carrier family 25 member 1)
- SLC25A3 (solute carrier family 25 member 3)
- SLC39A7 (solute carrier family 39 member 7)
- SLC3A2 (solute carrier family 3 member 2)
- SLIRP (SRA stem-loop interacting RNA binding protein)
- SRC (SRC proto-oncogene, non-receptor tyrosine kinase)
- SSR1 (signal sequence receptor subunit 1)
- TFRC (transferrin receptor)
- THEM6 (thioesterase superfamily member 6)
- TIMM21 (translocase of inner mitochondrial membrane 21)
- TIMM50 (translocase of inner mitochondrial membrane 50)
- TMEM33 (transmembrane protein 33)
- TNFAIP2 (TNF alpha induced protein 2)
- TUFM (Tu translation elongation factor, mitochondrial)
- UBASH3B (ubiquitin associated and SH3 domain containing B)
- UBC (ubiquitin C)
- VAPA (VAMP associated protein A)
- VAPB (VAMP associated protein B and C)
- YWHAQ (tyrosine 3-monooxygenase/tryptophan 5-monooxygenase activation protein theta)

Set: SPTBN4
spectrin, beta, non-erythrocytic 4. Spectrin is an actin crosslinking and molecular scaffold protein that links the plasma membrane to the actin cytoskeleton, and functions in the determination of cell shape, arrangement of transmembrane proteins, and organization of organelles. It is composed of two antiparallel dimers of alpha- and beta- subunits. This gene is one member of a family of beta-spectrin genes. The encoded protein localizes to the nuclear matrix, PML nuclear bodies, and cytoplasmic vesicles. A highly similar gene in the mouse is required for localization of specific membrane proteins in polarized regions of neurons. Multiple transcript variants encoding different isoforms have been found for this gene. [provided by RefSeq, Jul 2008] (NCBI Entrez Gene Database, 57731)
Link: http://www.ncbi.nlm.nih.gov/gene/57731
